GAD Gene-Disease Associations
Organism: Homo sapiens
Source: Harmonizome
Gene-disease associations curated from genetic association studies

## bone density; osteopenia
disease cluster belonging to disease group metabolic (Genetic Association Database)
Genes: CALCR

## cross infection; pneumonia, ventilator-associated; sepsis; systemic infection
disease cluster belonging to disease group infection (Genetic Association Database)
Genes: TIRAP, TLR4

## adenocarcinoma; colorectal neoplasms; stomach neoplasms
disease cluster belonging to disease group cancer (Genetic Association Database)
Genes: TP53

## thrombosis; antiphospholipid syndrome
disease cluster belonging to disease group cardiovascular (Genetic Association Database)
Genes: SERPINE1

## carcinoma, papillary, follicular; papillary and follicular adenocarcinoma; thyroid neoplasm; thyroid neoplasms
disease cluster belonging to disease group cancer (Genetic Association Database)
Genes: GSTM1, GSTT1

## body weight; puberty, precocious; thinness
disease cluster belonging to disease group metabolic (Genetic Association Database)
Genes: FTO, TCF7L2

## neuromuscular diseases
Genes: AMPD1

## plasma level of vitamin b12
disease cluster belonging to disease group metabolic (Genetic Association Database)
Genes: FUT2

## carcinoma, endometrioid; cystadenocarcinoma, serous; neoplasm invasiveness; ovarian neoplasm; ovarian neoplasms; peritoneal neoplasms
disease cluster belonging to disease group cancer (Genetic Association Database)
Genes: IL6

## personality trait
The characteristics in behavior that a certain person has. (Experimental Factor Ontology, EFO_0004365)
Genes: SLC6A4

## arterial occlusive diseases; peripheral vascular diseases
disease cluster belonging to disease group cardiovascular (Genetic Association Database)
Genes: IL6

## hypercholesterolemia; myocardial infarction; recurrence
disease cluster belonging to disease group metabolic (Genetic Association Database)
Genes: CPB2

## papillary thyroid carcinomas
disease cluster belonging to disease group cancer (Genetic Association Database)
Genes: BRAF

## thyroid autoimmunity
disease cluster belonging to disease group immune (Genetic Association Database)
Genes: HLA-DQA1, HLA-DQB1

## asthma; familial mediterranean fever
disease cluster belonging to disease group immune (Genetic Association Database)
Genes: MEFV

## atrial fibrillation; venous thrombosis
disease cluster belonging to disease group cardiovascular (Genetic Association Database)
Genes: CYP2C9, CYP4F2, VKORC1

## melanoma; nevus; precancerous conditions; skin neoplasms
disease cluster belonging to disease group cancer (Genetic Association Database)
Genes: MTAP, PLA2G6

## acrylonitrile metabolism/toxicity; ethylene oxide metabolism/toxicity
disease cluster belonging to disease group unknown (Genetic Association Database)
Genes: CYP2E1, GSTM3, GSTP1

## cardiomyopathy, dilated; dcm - dilated cardiomyopathy; heart failure; hemochromatosis; ventricular dysfunction, left
disease cluster belonging to disease group cardiovascular (Genetic Association Database)
Genes: HFE

## bone density; calcium; fractures, nonvertebral; milk intolerance
disease cluster belonging to disease group metabolic (Genetic Association Database)
Genes: LCT

## chronic renal failure; hypertrophy, left ventricular; kidney failure, chronic; left ventricular hypertrophy; ventricular remodeling
disease cluster belonging to disease group renal (Genetic Association Database)
Genes: ACE

## colitis; crohn disease; crohn's disease; disease models, animal
disease cluster belonging to disease group immune (Genetic Association Database)
Genes: FAAH

## increased cardiopulmonary morbidity
disease cluster belonging to disease group cardiovascular (Genetic Association Database)
Genes: TNF

## pof - premature ovarian failure; polycystic ovarian syndrome; polycystic ovary syndrome; primary ovarian insufficiency
disease cluster belonging to disease group reproduction (Genetic Association Database)
Genes: FSHR

## proteins
disease cluster belonging to disease group cardiovascular (Genetic Association Database)
Genes: RPS11

## acute lymphoblastic leukemia
A lymphoblastic leukemia that is characterized by over production of lymphoblasts. (Human Disease Ontology, DOID_9952)
Genes: CDKN2A, GCFC2, HAO1, IKZF1, MAN2A1

## diabetes mellitus type ii; diabetes mellitus, type 1; diabetes mellitus, type 2; hypoglycemia
disease cluster belonging to disease group unknown (Genetic Association Database)
Genes: APOE

## nonsyndromic hearing loss
An auditory system disease that is associated with permanent hearing loss caused by damage to structures in the inner ear and/or the middle ear, which is not associated with other signs and symptoms. (Human Disease Ontology, DOID_0050563)
Genes: GJB2

## plasma triglyceride and c-reactive protein, fasting glucose
disease cluster belonging to disease group metabolic (Genetic Association Database)
Genes: GCKR

## schizophrenia; affective disorder
disease cluster belonging to disease group psych (Genetic Association Database)
Genes: HTR2A

